Organism: Homo sapiens
Source: Harmonizome dataset DisGeNET Gene-Disease Associations
Set type: disease
Association: gene-disease associations curated from genetic association studies
Measurement: genetic association by data aggregation from genome-wide association and other genetic association studies

Genes (17):
- ABCC9 (ATP binding cassette subfamily C member 9)
- BMP2 (bone morphogenetic protein 2)
- DACT1 (dishevelled binding antagonist of beta catenin 1)
- EFNB1 (ephrin B1)
- FGFR1 (fibroblast growth factor receptor 1)
- FGFR2 (fibroblast growth factor receptor 2)
- FLI1 (Fli-1 proto-oncogene, ETS transcription factor)
- GATA4 (GATA binding protein 4)
- GLI3 (GLI family zinc finger 3)
- GPC4 (glypican 4)
- KCNJ8 (potassium inwardly rectifying channel subfamily J member 8)
- NXN (nucleoredoxin)
- ROR2 (ROR family WNT receptor 2)
- SALL1 (spalt like transcription factor 1)
- SALL4 (spalt like transcription factor 4)
- SATB2 (SATB homeobox 2)
- SUMF1 (sulfatase modifying factor 1)

Gene list: Broad Hallux Phalanx
An increase in width in one or more phalanges of the big toe. (Human Phenotype Ontology, HP_0010059)
Link: https://www.disgenet.org/browser/0/1/0/C4021343
